Compound: AZINTUXIZUMAB VEDOTIN
Species: Homo sapiens
Database: DGIdb

Targets (16):
- SLAMF7 (SLAM family member 7): binder; ChEMBL, TTD
- TUBA1A (tubulin alpha 1a): inhibitor; ChEMBL
- TUBA1B (tubulin alpha 1b): inhibitor; ChEMBL
- TUBA1C (tubulin alpha 1c): inhibitor; ChEMBL
- TUBA3C (tubulin alpha 3c): inhibitor; ChEMBL
- TUBA3E (tubulin alpha 3e): inhibitor; ChEMBL
- TUBA4A (tubulin alpha 4a): inhibitor; ChEMBL
- TUBB (tubulin beta class I): inhibitor; ChEMBL
- TUBB1 (tubulin beta 1 class VI): inhibitor; ChEMBL
- TUBB2A (tubulin beta 2A class IIa): inhibitor; ChEMBL
- TUBB2B (tubulin beta 2B class IIb): inhibitor; ChEMBL
- TUBB3 (tubulin beta 3 class III): inhibitor; ChEMBL
- TUBB4A (tubulin beta 4A class IVa): inhibitor; ChEMBL
- TUBB4B (tubulin beta 4B class IVb): inhibitor; ChEMBL
- TUBB6 (tubulin beta 6 class V): inhibitor; ChEMBL
- TUBB8 (tubulin beta 8 class VIII): inhibitor; ChEMBL
